microRNA: hsa-miR-23c
Species: Homo sapiens
Database: DIANA-TarBase v9

Targets supported by Chimeric fragments (18):
ALAS1, ATXN7L3B, C2orf69, FAM168B, FNBP1L, KMT2E, MATR3, MIS18A, NFE2L2, PKIA, PRIM1, SPTY2D1, SUB1, TNRC6A, TUSC2, YOD1, ZBTB33, ZNF569

Targets supported by Chimeric fragments, HITS-CLIP (5):
CCNT2, CDS2, HAPSTR1, SLC38A1, TOP2B

Targets supported by Chimeric fragments, PAR-CLIP (6):
TMEM245, NUFIP2, ZNF217, AKAP11, BCL2, KDM6A

Targets supported by HITS-CLIP (257):
CPSF3, USP14, MYEF2, NEGR1, MTX3, WLS, ZNF233, MECOM, CSMD2, GZF1, ITGB8, KCNIP4, PHIP, MARCHF6, SCAPER, KHDRBS3, PDE8B, VEZF1, OPA1, ROCK2, CACNB4, NUDT5, FRY, NLGN1, TRIM2,
CBX5, PNLIP, PIP4K2B, ILF2, PDE7A, ZNF227, YWHAH, NFKBIZ, STXBP1, LRP1, DYRK1A, TMOD1, TIAM2, ENSG00000258790, GRIN2B, ARHGAP29, FER, FNIP1, TNKS, CDKL5, RNF169, MCFD2, USP34, BRAP, PTPRZ1,
YARS1, GNAI3, ATRX, VPS26A, SECISBP2, PTPN11, GON4L, ZNF664, LRFN5, ACVR1, RB1CC1, MAP1B, TTC3, UBXN4, IMPA1, COX15, ALDH9A1, G3BP2, REV3L, DMXL1, ATG3, PARK7, SYT14, MRPL22, LRBA,
MAGI2, SEC23A, NCAM2, MAGEE1, DNAJA2, ABHD13, NTRK3, EPDR1, PCNP, PRMT7, ACAP2, SORT1, MFSD6, PSMD12, TIPRL, TIPARP, TAF9B, PGAP1, LAMC2, GNAS, DNAJA1, ZNF431, PPP4R3B, CDH2, PREP,
NCEH1, FGFR1, ATP2B2, GRIA2, TENM2, ENSG00000285130, MEIS1, PRUNE1, CILK1, FBXO11, PRR14L, NEFH, ASPH, MAPK8IP3, GABRA4, UTP14A, XPR1, ANKRD18A, BRD8, AK6, PPP1CB, PHB2, AGO2, GPR37, EPS8,
ZDBF2, LONRF2, HNRNPA1, GRIN1, ACACA, UBE2O, PIGF, TSC1, ING3, GDI1, APLP2, MICU3, RAB9B, TMEM65, WSB1, MOSMO, KLF10, PEG3, PRKACA, CSMD3, TRIM9, DENR, ENSG00000285404, GALC, EDIL3,
PIKFYVE, ZDHHC17, CFL2, ATP6V1E1, ELOB, RBM39, ITSN1, KRT7, NUP43, ENSG00000290149, SCD5, SLMAP, GXYLT1, EIF3B, CPEB4, ZNF555, EFEMP1, CMAS, PJA2, PARP14, MTCL3, DICER1, PRORP, SOX6, KLF3,
CCDC186, HSPA4L, DDX5, DST, MAN2A1, CLINT1, H4C15, TC2N, GFAP, AASDHPPT, HNRNPC, PRKAR2B, CAPRIN1, DHTKD1, ZNF573, ZNF100, TOP1, B3GALNT1, NDUFAF6, ENSG00000255330, LPP, GUCY1B1, TARS2, H4C14, KIAA0586,
PAIP2, DENND5A, FH, UCHL5, ZNF738, ZHX1, ENSG00000196826, NAP1L3, PDIA6, NR1D1, NUDT11, GRB2, PKP4, PPT1, SP3, RAB1A, PRRG1, MAP3K9, PRPF39, SLC40A1, DDAH1, XPO1, DMPK, ATMIN, PXK,
NYAP2, MAPK10, MRPS35, HIPK1, ZNF546, HTR2A, SMC3, GSPT1, EPHA6, EIF4E3, KDM1A, MED12L, CPNE3, LAMB2, VLDLR, CREG2, H4C6, ELP1, SIPA1L1, PRKCA, ZNF708, PTP4A2, ERBB4, DDX6, ZNF493,
ENDOD1, PPP3CB, VAPA, CLCN3, XPO7, CADPS, ZKSCAN3

Targets supported by HITS-CLIP, PAR-CLIP (29):
ABHD17B AHCY AIMP1 BTBD3 CANX CCNL1 CDC73 CSDE1 DDX17 EIF3E EIF4A2 FAM120A IRS2 KRIT1 LAMP2 LRP12 MARCKSL1 PDXDC1 POLR3E POU2F1 PPA1 REEP5 RRAGC SORL1 TMED7
TSPYL4 UFM1 ZBED6 ZNF189

Targets supported by PAR-CLIP (633):
MTF1 SPPL3 CCDC110 CUL1 LYN BRCA2 HELB CSNK1G3 ZNF107 HLA-E PLK1 FBXO28 ZNF134 GCC1 REL HADHA GCNT2 RMND5A WAC UBE2H NAP1L1 POPDC1 STARD9 GATAD2B PITPNA
PHF10 ZNF254 USP9X EIF3K AHNAK NDUFA2 SETD1B WDR3 TOR1AIP2 MSL2 ABI1 SLAMF1 LONP2 PNRC2 IVD NACC2 HK2 IFI16 MAD2L1BP LAMC1 UBE2D3 ZBTB20 ESYT1 MDM2 NBEAL2
CTTNBP2NL LIN54 POM121 ZNF155 EIF2B4 PPP2R1A CRISPLD1 CREBRF ZNF419 CCAR2 BCL2L2 RC3H2 UBE2R2 MET MYO9B HIC1 ADAM17 SUCO BTBD1 GAPVD1 ABCC4 FSTL1 ANAPC11 OAT MT-ND4
RBM23 GPATCH2 SLX4IP SYNRG ELAVL2 SRSF11 REST DNHD1 PROSER1 NUP214 YWHAZ ZNF850 NR2F6 MTCH1 CDK6 SNRNP200 FBXO42 GTPBP3 ZNF607 ACTB BAZ2A B3GNT2 S1PR1 NACC1 COX7C
RRP8 SNRPF MGA CMTR2 S100A11 TMPO KIF21B ZNF383 TPCN2 DCUN1D3 MLF2 RBPJ SDHD CDK17 FEM1B SLAMF7 VASH1 ZNF652 CCND2 KLHDC10 MYO5A RPS21 TUBA4A RPLP0 NR1D2
MYL12A CUTC ZMAT3 ZNF91 PRKAB2 GSK3B SYNE2 IRF2 RPL37 ASF1A GMCL1 CCT6A EZR RNF167 KMT2D SEC13 IARS1 SLC25A36 ANLN SEC61A1 KIF2A CTPS1 PDE4B ZNF451 SCD
PABPC3 NAA35 PAFAH1B2 RBX1 PCNX4 IKZF5 CDK5RAP1 WDR76 AMMECR1 ZMYND8 PSME3 NR2C2 FAM222B NCOA2 MBTPS1 COPS3 MSH6 SLC44A1 USP22 NDUFS2 ZZZ3 SESN2 RAP1B EDEM1 ALDH3A2
INTS10 ZNF37A ENSG00000251357 ABCA13 ACBD6 SELENOI LIN28B TMEM18 IP6K1 ABHD6 LONRF1 EIF4EBP2 ZNF678 CDK1 TNRC6B HMGB2 MRPL10 PPM1A TXNRD1 HELLS SORBS2 NIPAL2 MSI2 RDX TFRC
TMEM87A RANGAP1 ARHGAP19 RPL35A FOXJ3 WDR20 IP6K2 PGRMC1 PKM TGFBRAP1 DDX3X TP53INP1 HELZ SPEN CSNK2A3 PARN FOXP1 NUP58 EIF3J TMEM50A SMARCA2 DBR1 TET3 CACNB2 FRS2
FBXW11 TUFM EIF2A SBDS CPTP ZNF367 YWHAG ZNF106 ZNF267 CACYBP CHD3 SLC37A3 ZC3H12C VAV2 RPS4Y1 RNF8 SEMA3A TNPO1 UBE2V2 ZNF891 THBS1 CDKAL1 ATRIP FBXO10 SECISBP2L
PPWD1 DUSP5 TLR10 NDUFS1 KIAA0513 RRM1 RAB10 CDCA4 HDGF PPP2CB VPS33A EIF2AK1 NISCH PTAR1 NUCKS1 CGAS PRNP GGCT RNF44 RACGAP1 PHC3 KDM7A VCP UBA2 DIRAS3
FAM135A CDC25A TTLL5 IL10RB BTLA MSMO1 LAS1L THUMPD1 NAA15 FERRY3 FAM53B RO60 KMT5A C5orf15 FZD6 MEPCE MYB SIX4 TIFA KIF5B GNL3 GRWD1 EEF1A1 HNRNPH1 COX6A1
TRAPPC2 CRK LDHB CKAP2 DDX54 CCT4 ZNF93 CAMKK2 CAD LGMN SMYD3 WWP2 SLC26A10P RLIG1 DIAPH1 TRIM59 AP2B1 CLSTN1 PUM2 DHX57 MYLIP SCAF4 NR6A1 ERO1A B4GALT1
ZBTB2 GBA2 NRDC AZIN1 TMEM170A AGO1 WSB2 ARF1 TFAM GDI2 RRP1B IRF2BPL CBFA2T2 TOP2A SKA3 G3BP1 RFX7 STAU1 PSMG2 REEP3 ORMDL1 PTBP3 FOXN2 C22orf39 LCOR
OTUD7B PARD6B FANCE C3orf52 CYLD FOXM1 CAB39 SAR1A VKORC1L1 SEMA4D RPRD1A HACL1 ZMPSTE24 DHX33 ARL5B TPI1 IVNS1ABP HOXB4 PHF13 ZFP91 YES1 UBR3 TMX3 GHITM CCT5
DHX9 KCNK5 CELF1 FBXO21 ZNF142 SF3B3 ARPC1A APTX TMED2 PUM1 ZFR ZRANB2 COPS5 SERINC3 CDK4 ADIPOR2 RPL11 SSR3 CMTM3 ZNF609 ETFA ZNF226 APPBP2 SMAD4 STRAP
ZFP36L2 ANKRA2 SDAD1 SND1 BRWD1 ZNF292 IL21R C16orf95 RBM33 TM2D2 CRTAP KLHL15 ANKRD30B INTS14 ENSA CNOT1 TNFAIP8 RNF141 STAM2 AURKA SUGP2 DDX39B LDHA AP2M1 SMU1
AQR CCNG1 MARCHF7 SDE2 DYNC1LI2 NVL BIRC6 ODC1 MBNL3 CT45A7 STK38L SOCS4 SEC24C SLC1A5 HIF1A EIF1 HLA-C CDC23 VPS39 AKAP10 DUSP11 ADAM10 ATP11B RAD23B TPD52
PRPF19 THOC7 RAB7A CT45A1 UBR4 GRIK4 CFAP418 PURA MAP3K2 KBTBD2 PICALM RAE1 PLPP3 CSE1L H4C11 CREG1 UBB ASNSD1 CHAMP1 KHSRP CHMP3 FSTL5 ZMYND19 SFXN1 POM121C
CNN2 NAP1L5 TES SETD5 SSU72 FBN1 CSTF2T ASH1L CASP7 ZNF286A POGZ HAT1 SRSF1 CTNNB1 CARD8 SEC23IP FAM217B SCRIB TFDP1 RMND1 COX4I1 ADD1 ISCA2 DLG1 RNF6
CDK5RAP2 NDUFB5 PARVB HSP90B1 GCNT4 TRIM33 PSMA7 AP3B1 ZC3H11B TGFBR1 KNL1 CAMK2D CARS1 TRA2B PSMC4 ICE2 TCF25 SEPHS1 ASAH2B C6orf62 GNA13 GATM EIF4A1 ZNF592 SS18L1
STMP1 ZNF714 MINK1 NUP50 ACVR2B MOGS CD274 COL6A5 CCNI EDRF1 CNOT6 CCNB2 NOPCHAP1 SLC38A2 FMO2 LMNB1 PSMD14 RASSF4 RBM22 BMF ZMYM3 SOX4 C1orf52 ZFP62 HNRNPL
PLAG1 SIKE1 TMEM126A SMAD5 ZNF140 PPP1R8 PIP4P1 RPIA HNRNPR ZNF281 LTV1 ING2 CNDP2 NFIA SIMC1 ZNF586 FYN PPP2R1B WARS1 ZNF564 PCNA STRIP1 GORASP2 MSANTD4 GLO1
CPT2 LEPROT DBF4 NOAZFP CT45A6 EIF5 SMARCC2 RAB2B POLE3 SHTN1 PI4KB ZSCAN16 ZDHHC23 MYO9A KDM5B SERINC1 FUBP3 AARS1 LSM2 BAZ2B UPF1 TAOK1 DSN1 ZKSCAN1 SRSF6
MAPK8 SAMSN1 NDUFAB1 THBS4 ERCC3 ATG9A FUT4 H2AZ2 TNRC6C COA7 FNDC3A VRK3 IMP4 SREK1 FKBP9 UHMK1 EID2B EEF1G MAF1 MIOS RC3H1 IKZF4 CPS1 VARS1 DGKE
PCK2 GRPEL2 HAUS3 SLC11A2 KLHL21 SCAMP1 STK35 LTN1

Targets supported by qCLASH (2):
- TOMM70 (translocase of outer mitochondrial membrane 70)
- TUBB4B (tubulin beta 4B class IVb)
